hematopoietic stem cell homeostasis
Danio rerio, Gene Ontology annotations

Any biological process involved in the maintenance of the steady-state number of hematopoietic stem cells within a population of cells.

Identifier: GO:0061484
Parent terms: is a homeostasis of number of cells
Aspect: biological process
Evidence codes: IBA biological aspect of ancestor; IEA electronic annotation; IGI genetic interaction; IMP mutant phenotype

Genes annotated directly (15):
- clasp2 (cytoplasmic linker associated protein 2): acts upstream of or within, IMP PMID:35705037
- crcp (CGRP receptor component): acts upstream of or within, IGI with tp53 PMID:27151951; IMP PMID:27151951
- kif2c (kinesin family member 2C): acts upstream of or within, IMP PMID:32354205
- mre11a (MRE11 homolog A, double strand break repair nuclease): acts upstream of or within, IMP PMID:34559557
- sae1 (SUMO1 activating enzyme subunit 1): acts upstream of or within, IMP PMID:23132242
- sart3 (spliceosome associated factor 3, U4/U6 recycling protein): acts upstream of or within, IGI with ZFIN:ZDB-GENO-230626-10, ZFIN:ZDB-MRPHLNO-070126-7 PMID:34611130; IMP PMID:34611130
- tfec (transcription factor EC): acts upstream of or within, IGI with kitlgb PMID:27402973; IMP PMID:27402973
- tp53 (tumor protein p53): acts upstream of or within, IGI with crcp PMID:27151951; IGI with ZFIN:ZDB-GENO-230626-10, ZFIN:ZDB-MRPHLNO-070126-7 PMID:34611130
- ubap2a (ubiquitin associated protein 2a): involved in, IEA
- ubap2b (ubiquitin associated protein 2b): involved in, IEA
- ubap2l (ubiquitin associated protein 2-like): involved in, IBA; IEA
- ube2ib (ubiquitin-conjugating enzyme E2Ib): acts upstream of or within, IMP PMID:23132242
- ufl1 (UFM1-specific ligase 1): acts upstream of or within, IMP PMID:34559557
- ufm1 (ubiquitin-fold modifier 1): acts upstream of or within, IMP PMID:34559557
- zrsr2 (zinc finger (CCCH type), RNA-binding motif and serine/arginine rich 2): acts upstream of or within, IMP PMID:36142581
